Gene list: kidney
Species: Homo sapiens
Database: Harmonizome dataset GeneRIF Biological Term Annotations
Description: 1: One of a pair of vertebrate organs situated in the body cavity near the spinal column that excrete waste products of metabolism, in humans are bean-shaped organs about 4 1/2 inches (11 1/2 centimeters) long lying behind the peritoneum in a mass of fatty tissue, and consist chiefly of nephrons by which urine is secreted, collected, and discharged into a main cavity whence it is conveyed by the ureter to the bladder. 2: Any of various excretory organs of invertebrate animals. (BRENDA Tissue and Enzyme Source Ontology, BTO_0000671)
Set type: biological term
Association: gene-biological term associations from literature-supported statements describing functions of genes
Measurement: association by literature curation

Genes (942):
PI4KA, PTGER2, DKK3, CACNA1A, ZNF354C, MYC, CNDP2, OGG1, SYNE1, CBX4, MMP3, WNK3, HLA-DRB1, NGFR, PLAUR, CLU, HNF4A, NPR2, BSG, HDAC6, SLC22A2, S100A4, MIR223, TSC2, HCRT,
BMPR1A, SLC4A1, TNFSF11, PDGFD, FGF2, HIPK2, CD14, SLC29A4, PI4KB, TMEM67, ELF5, TNFRSF1B, TIMP2, KIR3DL1, HP, COL3A1, CCKAR, HMGCR, AHSG, ANXA4, NNMT, CD86, NOTCH3, TCIRG1, TRPV4,
GPR151, FGF21, ASPA, EZR, DCXR, AKT1, GIPR, WNK4, UGT2B7, AQP2, FNDC5, BIRC5, CD46, ATP6AP2, STARD5, LILRB4, BDKRB2, FOXO3, MYO5B, FBN2, PRF1, GSTM3, DPP4, LIF, TNS4,
CYP1A1, WT1, GDF15, FOXP3, IFT88, JPH3, PTH2R, TIPE2, FHIT, SERP1, HLA-C, CXCL16, MMP9, PON1, MSH2, IL2RA, VCAM1, ANKS6, NPR1, MIR17HG, SHC1, IDH1, KLB, GNE, CTLA4,
PWRN1, NR3C2, F7, PRDX2, ARHGEF7, IL18BP, IL10, NPHS1, MRC1, PDK2, BAX, ILF3, WNT4, SOD1, UGT1A9, GGT2P, ITGA3, HSPA1A, PRKAB1, APRT, ELN, KDM3A, PHEX, HBA1, GATA4,
SOCS1, ADAM10, NPY, CASP3, SLC9B2, ADORA1, CDKN2A, ITGA8, KCNK12, SLC12A7, ALK, IL12A, MIR21, KLK1, MGP, PPARG, ALOX12, DNMT3A, KCNJ11, ATXN8OS, ERBB2, HSPB2, SLC22A8, CHI3L1, GRHL2,
FHL2, TRPC3, UCMA, AGTR2, CHEK1, MT1A, CYP27B1, RHOA, ARHGEF4, MMP2, HRAS, IL1B, BRD4, ABCB1, CPB2, MMP8, SLC9A1, INF2, CCNG2, DOK4, ANPEP, FRAS1, GPRC6A, PPARA, FGF3,
PTGDS, HSPB1, HMGB1, PTPN22, SFTPA1, ACACA, ACE, KLRK1, SMURF2, CNSN, SLC9A3, ANGPT2, SLC41A1, ADORA2A, EGFR, IMPDH2, PDGFC, SGK3, MPO, AP1M1, PDZK1, SOD2, MAD2L1, PCSK2, KCNJ1,
DYRK3, EPAS1, MAP3K7, MCAM, KCNC2, IL1RN, HIF1AN, MTHFR, CCR5, ACKR1, TNFSF13, CXCR4, NFATC4, VEGFD, SLC12A1, SUMO4, APLN, FASLG, SLCO1C1, ANXA2, MSRB2, KCNC1, SYNPO, STC1, KCNA5,
MIR214, EXOC5, TAGLN, RP2, NPY2R, H2AX, SLC6A19, TNFRSF14, CDKN1A, INSR, SDC2, BTN2A1, CA1, SLC26A5, CCN2, KITLG, CNDP1, NPPB, MIR155, SLC5A4, SLC34A3, IL7R, HEXD, COL4A1, NOS1,
MUCL3, NBEAL1, ALOX15, EYA1, IGFBP3, CAPN10, VWA2, IL11, IL17A, C5AR1, PKD2, PSAP, PTK2, APOA5, ABCC10, KCNK13, GLO1, SLC47A2, FCN2, CITED1, MEPE, TEK, CYP4F2, XRCC1, KIR2DS4,
NOS2, CSF1, NRF1, MMP1, IL33R, VEGFA, RASSF1, CD2AP, EWSR1, SOSTDC1, TP53, AKAP10, CDH1, POSTN, PDGFB, IGKC, HSD11B2, CALCA, IL33, SLC2A1, HAMP, PTGS2, ARF6, CCR7, UGDH,
GALNT14, NR1H3, TGFBR1, MEFV, ALB, CALCR, TMEM192, C5AR2, CLEC9A, RGS2, FOLH1, ADAMTSL3, PRL, PAPPA, IDO2, SLC22A7, ITGB1, KCNA1, HLA-B, GSTM1, SOCS3, CD80, ECRG4, GC, CLDN16,
IER3IP1, SLC4A4, SLC13A3, ITGAM, HFE, TNS3, IFNG, CBS, PLA2R1, SPP1, PRKCB, SRD5A1, RALA, RARRES2, CHEK2, CUBN, LRP2, ESR2, CETP, PBRM1, ACAT2, NPL, ATP6V1E1, CYP2E1, VDR,
HDC, PPARGC1A, ARHGAP45, ADM, CD28, HJV, NDUFA13, MTR, CD74, FGFR2, PKD1L2, RNLS, TNFRSF11B, MIR24-2, ALPK1, UBD, MIR210, LONP1, CXCR3, PITRM1, ADRB2, GREM1, KIF3B, CLDN14, PRMT3,
AHI1, TNS2, VHL, PDE4D, MLLT11, COMT, F11, SOX2, NR1H4, PLPPR4, SLC3A1, KIR2DL4, CD40LG, GAS6, APOA1, AGTR1, CA3, EDN1, ADIPOR2, ADM2, MKS1, KCNE1, CFI, PROM2, LINS1,
KCNH2, CCL2, SLC12A3, GHSR, ALDH1A2, ITGA5, BCL2, CDH16, PROM1, FCGR1A, HLA-G, UGT1A, SIRT1, S100A12, CYP3A5, CYP4A11, CXCL8, CXCL9, TAL1, MIR27A, F2, STK39, TRPV1, SOST, SOX17,
LDHA, ALPL, PARP1, SDC1, ESR1, TRPM3, CDH8, PMEL, TNFRSF1A, INS, SLC44A2, PDCD1, BRAF, CCN3, PAX8, GH1, LRRK2, CDHR5, ANKS1B, VCL, FGF23, PGF, COL4A3, AGT, GATA3,
LEPR, IGL, ITGA2, CCN4, C3, KIRREL2, IL23R, DEFT1P2, CD44, CREBZF, KIR2DS5, FCN3, IL16, THG1L, DSPP, GDNF, GSTT1, AVP, PAX2, TGFBR2, AMBP, DEFB1, CAV2, IL6, RBP4,
IL20, AZGP1, MS4A1, PKD1, CD24, NHERF1, MMP20, ERCC5, CYP3A4, AMACR, SCNN1G, ADIPOQ, SCN5A, APAF1, CD70, CCL21, CD274, SLC22A11, SFTA2, SDCCAG8, FH, TMEM86B, GPNMB, APOA2, HSPA4,
GDPD5, BCHE, PRKCA, PTH1R, PTGER4, PLAT, UTRN, RAMP2, FREM2, TRA, COL1A1, SIX1, MIR30D, SLC29A2, FBLN1, PRMT5, PTGS1, IL12B, LILRB1, MARK2, CTNNB1, HNF1B, TNS1, AHR, SPRY2,
BMP2, MYO7B, TNF, IL21, ZNF43, MUC1, AGXT, TPSAB1, EIF2AK4, XDH, ACP5, VKORC1, SLC26A4, FGA, LILRB2, KIR2DL2, WNK1, MAP3K1, KCNE4, C4BPA, ATP6V1E2, NFKB1, MEST, NEK1, APOE,
AGER, SERPINA4, PRKN, BSND, BMP7, NPNT, TCF7L2, COL4A4, BMP6, MTOR, BDKRB1, APOB, GNAL, SERPINA1, DNAAF1, TLR4, SCNN1A, PRNP, EGF, FLCN, GPX1, BTG2, HPX, KIT, FGFR1,
TLR7, UPK3A, EPHX2, POR, FOS, UGT2B11, SLC16A12, ADIPOR1, REN, NLRP3, ITGB3, ATF2, NME1, GHRL, TGFB1, RALBP1, RUNX2, SLC22A6, NCAM1, HOXA11, SHH, TIMP1, SLC5A10, UNC5B, TNNI3,
HSP90AA1, ENG, CLTRN, FBN1, ERCC2, IDO1, RPTOR, SLC7A9, JAG1, LCN2, LBP, RAB43, STX8, TTR, GLP1R, WTIP, ESCO2, HIF1A, CCL5, UCN3, EBPL, IL4, ATF6, EDNRA, ADD1,
SLC43A2, MTSS1, DSTYK, FLNA, SRC, NPHP1, IRF3, F5, GGT1, MBL2, SLC29A1, HLA-A, FMO4, THBD, KLHL1, LRRC19, STAT3, FCGRT, IL2RB, HAVCR2, LHCGR, CXCL12, DMD, NOS3, TNFSF13B,
FOXL2, SLC4A1AP, JAK3, PRKCZ, NPPA, F8, PODXL, SLC26A6, TNNT2, TLR3, MIR1207, NOS1AP, PLA2G2A, EPO, CA2, SNAI1, PKHD1, DDIT3, MMP14, NTN1, COL18A1, TNFRSF12A, APOM, MPZ, MIR494,
SLC2A2, ACE2, CRYAB, CXXC4, TLR9, DUP2Q31.1, VIM, GDF9, FABP1, MSTN, LIPG, CYP2D6, MNS1, HLA-DPB1, P2RX3, MB, BTLA, DDAH1, CFH, VWF, ITGAX, CD320, CD1C, CAV1, PTH,
FCGR2A, FABP4, LGR4, LMX1B, CX3CL1, SERPINE1, ADORA2B, CA13, PVT1, UMOD, CASR, MIR145, TBX21, EDNRB, KANK1, IGF1, ABCC4, HGF, TNFRSF6B, ALPP, LGALS7, CREB3L1, AVPR2, AKAP12, FKBP5,
SP1, C4A, CLCN5, CD163, LACRT, CYP2C9, KRT18, IRS2, SLCO4C1, MIF, HMOX1, CX3CR1, SLC6A6, KL, F10, KDM5D, HSPB7, FBXO47, HSD11B1, ST6GALNAC6, AQP1, WARS1, C4B, IL18, SERPINB7,
ABCC2, PCSK9, BMP4, BRI3BP, PRKAA1, TLR2, SLC19A1, FAS, SAT1, CSF1R, KRAS, PNMT, PON2, ELAVL1, FGF20, CD4, GRK4, SPARC, MRTFA, ROCK1, CDC42, SLC6A8, THPO, TRPC6, GSR,
MST1R, TMSB10, AKR1C3, FCAR, TFF3, PROZ, COLEC11, INPP5K, ARSA, INVS, CD151, IGF2, LCP1, ABCG2, IL2, RET, GNAS, CXCL10, CXCR2, AOC3, RAP1GAP, MIR146A, HAVCR1, ACHE, SALL1,
IDE, FN1, NOTCH2, SFTPD, ATF3, PRKX, CAT, ICOSLG, RAPGEF2, RETN, MEN1, NAPSA, CORIN, SLC47A1, CACNA1B, GRAP, IFT140, TGFB2, RBP1, PDGFA, SLC26A7, CD83, F2RL1, MICA, UPP2,
LEP, KLRC2, XIAP, LTA, THOP1, B2M, ARSG, MIR10A, GCKR, NFE2L2, MMP7, SGK1, HLA-DRA, PTX3, NPHS2, UCP2, SMOC1, S100A8, TNFSF12, KCNN4, POU5F1, PDIA3, PTHLH, JUN, MIR216A,
CST3, MAN2A1, SLC22A12, TPMT, RHBG, APOL1, HAGH, COL4A5, CTXN3, DDAH2, APOH, LTBR, FGG, ITGB2, TXN, MMUT, IL6ST, SIX2, AXL, TREH, SERPINA10, AURKA, APP, TP53RK, CMKLR1,
PDK1, ATP1A2, GZMB, REL, PROK1, OSR1, TRPV2, TCN2, ARRB2, MET, KCNQ1, EGR1, CNKSR3, GLA, GCLM, ALOX5, SLC11A2, MRPS22, FLT1, HLTF, CFTR, E2F3, CCR2, NAMPT, MME,
ICAM1, C1QA, GLS2, PTEN, ESAM, NEWENTRY, SMARCB1, ARVCF, CA4, ABCC1, GJA1, ENPP6, UTS2, P2RX2, NES, HNF1A, KLK3, CD55, IGFBP7, MIR23A, WT1-AS, UGT1A1, APOC3, LECT2, KCNK2,
TARDBP, MYH9, TNFRSF8, SDHB, RHCG, RAC1, GLIS3, AR, SLC23A2, RARA, CDCP1, ITGA6, NOXO1, SLC2A9, CRP, SLC15A2, MDK
